Gene set: skeletal myofibril assembly (GO:0014866)
Species: Danio rerio
Database: FishEnrichr library GO Biological Process GeneRIF Predicted zscore
Set type: genes predicted for the term from their co-expression with genes already linked to it

Genes (96):
fras1, rab11a, col12a1a, mef2ca, inppl1a, frem1b, mylpfa, rpl5a, rbm24b, meis3, ascl1b, pdlim7, cap2, col2a1a, sox9a, cav1, col11a2, unc45b, mybpc2b, atp1a2a, cav3, cdh2, hoxc9a, smad1, dmd,
meis1b, fgf4, neurog1, tmod4, sgca, myf6, isl2a, myh10, amotl2a, gamt, rtn4a, fgfr2, trim63a, nme2b.2, ajuba, myo1cb, myo18ab, yap1, hspg2, notch3, zeb1b, dtnba, ldb3a, vdac2, actc2,
itgb1a, hoxb8a, sema3aa, plod1a, col2a1b, col4a6, rapsn, jam3b, ewsr1a, hsp90aa1.1, tnnt3a, frem3, col1a1b, smyhc1, cdon, lrrc39, akt2, egfl6, cavin4b, tnnt2c, mybpc1, boc, dld, cemip2, mdka,
hoxd4a, atp2a1, chrnd, col4a5, anxa3a, rock2a, myo18aa, naca, ngs, ppp2r3a, gli1, arxa, col18a1a, stac3, epha4a, ybx1, vclb, uqcrb, smyd1a, smyd1b, msrb3
